Organism: Homo sapiens
Source: miEAA, NPInter mature

microRNAs (19):
- hsa-miR-1244
- hsa-miR-140-3p
- hsa-miR-193b-3p
- hsa-miR-223-3p
- hsa-miR-2276-3p
- hsa-miR-25-3p
- hsa-miR-26a-1-3p
- hsa-miR-26a-2-3p
- hsa-miR-29b-2-5p
- hsa-miR-302b-3p
- hsa-miR-302d-3p
- hsa-miR-3132
- hsa-miR-3182
- hsa-miR-4260
- hsa-miR-4282
- hsa-miR-4311
- hsa-miR-539-5p
- hsa-miR-544a
- hsa-miR-545-3p

microRNA set: UBR1
